Transcription factor: Zfp661 (zinc finger protein 661)
Species: Mus musculus
Database: DoRothEA, low-confidence levels D and E
Confidence scale: A (highest, curated) to E (lowest, predicted from motifs or co-expression)

Confidence E, positive mode of regulation (190):
Yae1d1, Vps33a, Mto1, Jrk, Zfp729a, Zfp60, Zfp82, Mrpl35, Mettl18, Ift70a1, Mterf1b, Smcr8, Obi1, Ftsj3, Alkbh4, Chtf8, Zfp3, Pip4k2b, Zswim3, Zfp646, Homez, Pcgf1, Kat14, Trim68, Rpp14,
Hif1an, Ncoa5, Exd2, Tmem186, Zfy2, Alkbh1, Ift70b, Cbx2, Wdr53, Tmem216, Mterf3, Zfp712, Zfp212, Zfp174, Palb2, Zfp459, Thnsl1, Ercc4, Zscan29, Crnkl1, Zfp623, Zswim1, Zfp691, Trmt5, Mkks,
Sirt4, Zfp607b, Gemin6, Unc119b, Mocs3, Mfap1b, Zkscan4, Ppp1r3d, Dbr1, Zbtb3, Ttc5, Lysmd1, Zfp729b, Gin1, Fancf, Wdr5b, Eif4e2, Nkapd1, Zfp526, Zfp748, Msl2, Znhit3, Hyls1, Zscan2, Kctd21,
Zkscan3, Zfp780b, Taco1, Ift70a2, Zfp202, Rpp38, Cstf1, Bloc1s3, Zkscan5, Tmem60, Gatd1, Hirip3, Kbtbd7, Tubd1, Zfp398, Slc4a1ap, Fam217b, Mtnap1, Mfap1a, Slc7a6os, Pex12, Tmem203, Mblac2, Rexo4, Zfp607a,
Zfp64, Bbs10, Kbtbd6, Mrfap1, Zfp319, Airim, Pank2, Nme6, Armc7, Zfp180, Zscan20, Senp8, Pigm, Zcchc3, Eya3, Zfp689, Zfp850, Mrm2, Lcmt2, Zfp879, Zfp830, Timm21, Zfp458, Zfp65, Zscan21,
Mterf1a, Zfp94, 4930453N24Rik, Brd8, Zfp558, Gpn2, Zfp59, Zfp329, Dclre1a, Zc3h10, Zfp759, Zfy1, Klhl12, Zfp39, Harbi1, Patz1, Wdcp, Cyb561d1, Zfp574, Fdxacb1, Riok2, Zc3hc1, Pdrg1, Tirap, Thap1,
Tti2, Atxn7l3b, Med20, Zfp786, Aste1, Sugt1, Gnpda1, Inip, Pygo2, Tceanc2, Zfp790, Bcdin3d, Med18, Dffa, Gtf2e1, Phaf1, Ttc9c, Rnf20, Fbxo45, Zbtb49, Zfp626, Brd8dc, Naif1, Brf2, C87436,
Timm22, Mettl13, Zbtb39, Pars2, Bola1, Cog2, Tbccd1, Vps72, Champ1, Trim32, Ccdc127, Sh3bp5l, Rbbp5, Zscan22, Fastkd3
